Organism: Mus musculus
Source: Mouse Genome Informatics, Mammalian Phenotype annotations of single-gene genotypes

Genes whose perturbation gives this phenotype (1):
- Casr (calcium-sensing receptor): Casr<tm1Ces>/Casr<tm1Ces> PMID:7493018

Phenotype: abnormal parathyroid gland chief cell morphology
any structural anomaly of an epithelial cell that are collectively arranged in wide, irregular interconnecting columns in the parathyroid gland, that is responsible for the synthesis and secretion of parathyroid hormone (PTH)
Identifier: MP:0013572
Synonyms: abnormal chief cell of parathyroid gland morphology; abnormal parathyroid chief cell morphology; abnormal parathyroid gland principal cell morphology; abnormal parathyroid hormone secreting cell morphology; abnormal parathyroid principal cell morphology; abnormal principal cell of parathyroid gland morphology
Parent terms: is a abnormal parathyroid gland morphology
